Organism: Homo sapiens
Source: Harmonizome dataset Pathway Commons Protein-Protein Interactions
Set type: interacting protein
Association: protein-protein associations from low-throughput or high-throughput protein-protein interaction data
Measurement: association by data aggregation

Genes (259):
TBC1D4, NUP155, C1QBP, ASH2L, ATXN1L, UPF1, RNPC3, ZMAT5, FAM53C, HNF4A, RAB10, RPS14, PRPF19, CSNK1A1, YWHAQ, TIMM44, GIPC1, KSR1, LIMA1, SNRPE, SHROOM2, SMARCA5, MZT2B, HOXB9, GTSE1,
KIF23, SSBP1, BCAR1, FOXO3, CLASP1, NADK, NEFM, ASF1A, MYH10, RAB23, TIA1, ARNT, MAP7D2, HNRNPA1, FLYWCH1, HSP90AA1, CDC23, CHAF1A, PDCD6, RAC3, OSBPL3, DENND4A, SRGAP2, SNX3, COPS2,
YWHAB, LSR, COX5B, KIF5B, LARP1, VAT1, TRIP6, TSC1, RPL30, RAB8B, SNAP29, TNPO2, KIF1C, SERPINE1, ARL8B, MARK2, RPL11, PARD3, BRAF, ESS2, XPO5, HMGB1, SMARCB1, YWHAH, ARCN1,
BET1, MED30, IER3IP1, SRC, DES, YWHAZ, MSX1, CEP55, HOXC8, SEC16A, RAE1, NCOR1, MSANTD4, H1-3, TAF15, IRS2, WDR48, DNAJA2, TP53BP2, YIPF1, HDAC7, TIAM1, WDR41, TMED10, HOXC9,
BACH1, MED8, RABEP1, HMMR, CRTC1, PTPN14, NACA, ACTR1A, LSM2, POLR2A, ZFP36L2, TMPO, RER1, GFAP, PPIL1, ABLIM1, YWHAG, MARK3, RB1, MYBPC2, RCBTB1, CUL2, C1orf35, ANAPC10, RPS10,
RBM39, FIP1L1, CAD, RPS4X, TUBA1C, SRP19, UBC, CDK18, ZNF768, THOC2, AKT1S1, RAB11FIP2, CELF2, RPL38, PRPF31, PRKCI, DNAJC9, GSTP1, ABL1, GATAD2A, KLF16, KLC3, CAMSAP3, GCN1, AP3B1,
DAZAP1, TSC2, TNRC6C, LMO7, KLC2, TNPO1, CNOT12, DYNLL2, RPL35A, CTPS1, LDHB, VAMP8, REEP1, UPF2, CLASP2, RPRD1A, TUBA1A, RPS7, HDAC4, MYL12A, HSPA8, RABAC1, COL1A1, PDCD7, TF,
SNRNP35, RPS28, RAB11FIP1, CFL1, SSRP1, ALYREF, TBC1D1, RAN, SLC25A6, MAST2, BCL7C, CEP250, TOPBP1, RBFOX2, MAP3K2, TXN, SKA3, ARAF, PRC1, RASSF8, ARL1, CSE1L, CDK2, COA5, PLS3,
PTBP3, PDZD11, USO1, HOXA9, HIKESHI, EIF4E2, CPSF6, SNRPA, TUBB, HEY1, ANXA2, KLC4, RPS27, DCAF7, RPS19BP1, TRIM33, AFDN, SRI, USP8, THRA, MAST3, SEC24B, KLC1, PFKFB2, RPS11,
MARCKS, BCAS2, GNL3L, MAZ, IPO5, YWHAE, LENG1, NUP50, RAF1, MYL6, RAB1A, TARDBP, HLA-B, TERF2, PKP2, BAIAP2, FIS1, CGN, PSMC5, YKT6, KIF1B, MKI67, CCDC59, PRMT1, TP53,
PAK4, BAD, SACK1D, LSM14A, XPO1, TFCP2, CDC42, SF3B5, SEPTIN9

Gene list: TRIP11
thyroid hormone receptor interactor 11. This gene was identified based on the interaction of its protein product with thyroid hormone receptor beta. This protein is associated with the Golgi apparatus. The N-terminal region of the protein binds Golgi membranes and the C-terminal region binds the minus ends of microtubules; thus, the protein is thought to play a role in assembly and maintenance of the Golgi ribbon structure around the centrosome. Mutations in this gene cause achondrogenesis type IA.[provided by RefSeq, Mar 2010] (NCBI Entrez Gene Database, 9321)
Link: http://www.ncbi.nlm.nih.gov/gene/9321
